hyphal growth: absent
Candida albicans SC5314, Candida Genome Database phenotype annotations

Genes whose perturbation gives this phenotype (81):
- ADA2 (chromatin-binding transcription regulator): null, homozygous diploid, classical genetics, Spider medium at 37 deg C, or in vivo in a C. elegans model PMID:19666778
- APR1 (proteinase A): null, homozygous diploid, classical genetics, YNB-P medium PMID:24880249
- ARP2 (actin-related protein 2): null, homozygous diploid, classical genetics, liquid YPD plus 10% serum at 37 deg C, pseudohyphal growth occurs under hyphal-inducing conditions PMID:20141603; null, homozygous diploid, systematic mutation set, YPD plus 10% serum at 37 deg C PMID:20141603
- BMH1 (14-3-3 family protein): null, heterozygous diploid, classical genetics, liquid M199 medium PMID:11754483
- CAT1 (catalase A): null, homozygous diploid, classical genetics, Spider medium and corn meal medium PMID:18352908
- CBK1 (serine/threonine protein kinase): null, homozygous diploid, classical genetics, all liquid or solid media tested, 30 or 37 deg C PMID:11889116
- CCN1 (Ccn1p): null, homozygous diploid, classical genetics, unable to maintain polarized tip growth PMID:17765684
- CCT8 (chaperonin-containing T-complex subunit): null, heterozygous diploid, classical genetics, solid Spider medium PMID:9846730; overexpression, heterozygous diploid, classical genetics, solid Spider medium PMID:9846730
- CDC24 (Rho family guanine nucleotide exchange factor): misexpression, heterozygous diploid, classical genetics, solid media, with or without serum PMID:12582118
- CDC39 (CCR4-NOT core subunit): null, homozygous diploid, systematic mutation set, YPD plus 10% serum at 37 deg C PMID:20141603
- CDC42 (Rho family GTPase): misexpression, heterozygous diploid, classical genetics, solid media, with or without serum PMID:12582118
- CEK1 (mitogen-activated serine/threonine-protein kinase): null, homozygous diploid, classical genetics, solid Lee's plus mannitol or Spider plus mannitol media PMID:9596738
- CMP1 (calcineurin catalytic subunit A): null, homozygous diploid, classical genetics, serum-containing medium PMID:12753189
- CPH1 (homeodomain family transcription factor): null, homozygous diploid, classical genetics, solid SSA medium PMID:11533231
- CSH3 (Csh3p): null, homozygous diploid, classical genetics, liquid Lee's medium PMID:14756779
- CST20 (mitogen-activated protein kinase kinase kinase kinase): null, homozygous diploid, classical genetics, solid Spider medium plus mannitol or sorbitol PMID:8917571
- CTM1 (cytochrome c lysine N-methyltransferase): null, homozygous diploid, classical genetics PMID:37980562
- CYC1 (cytochrome c isoform 1): repressible, heterozygous diploid, classical genetics, grows exclusively as yeast form PMID:37980562; overexpression, homozygous diploid, classical genetics, overexpression of unmethylated cyc1-K79A represses hyphal growth PMID:37980562
- CYR1 (adenylate cyclase): null, homozygous diploid, classical genetics PMID:11694594
- ECM33 (Ecm33p): null, homozygous diploid, classical genetics, solid Spider, SLADH, or serum-containing media PMID:15470113
- EFG1 (KilA-N domain-containing central transcriptional regulator EFG1): null, homozygous diploid, classical genetics, solid SSA medium PMID:11533231; null, homozygous diploid, classical genetics, microaerophilic conditions PMID:15218092; null, homozygous diploid, classical genetics, iron deprivation PMID:18547332; 1 more
- ENO1 (phosphopyruvate hydratase): repressible, heterozygous diploid, classical genetics, serum-containing medium PMID:16453178
- ERG3 (C-5 sterol desaturase): null, homozygous diploid, classical genetics, either M199 or 10% FBS agar plates at 37 deg PMID:34516249
- FAB1 (1-phosphatidylinositol-3-phosphate 5-kinase): null, homozygous diploid, classical genetics, solid YPD media plus serum PMID:12117957; null, homozygous diploid, classical genetics, solid Spider medium plus mannitol PMID:12117957
- FKH2 (forkhead family transcription factor): null, homozygous diploid, classical genetics, growth is pseudohyphal under all conditions tested PMID:12455696
- FLO8 (Flo8p): null, homozygous diploid, classical genetics, liquid or solid serum-containing media, solid Lee's medium, deletion of entire gene or of LUFS domain PMID:16267276
- GOA1 (Goa1p): null, homozygous diploid, classical genetics, SLAD or Spider media PMID:19717740
- GPA2 (guanine nucleotide-binding protein subunit alpha): dominant negative, heterozygous diploid, classical genetics, liquid Spider and Lee's pH 7 media PMID:12477787
- GPI7 (mannose-ethanolamine phosphotransferase): null, homozygous diploid, classical genetics, solid medium PMID:11994163
- GYP1 (Gyp1p): null, homozygous diploid, classical genetics, solid Spider medium PMID:25326521
- HST7 (mitogen-activated protein kinase kinase): null, homozygous diploid, classical genetics, solid Spider medium plus mannitol or sorbitol PMID:8917571
- HWP1 (adhesin factor HWP1): null, homozygous diploid, classical genetics, solid medium PMID:10464197
- KEM1 (chromatin-binding exonuclease): null, homozygous diploid, classical genetics, M199 pH 8 and Spider media PMID:16087754
- KEX2 (kexin): null, homozygous diploid, classical genetics, liquid RPMI 1640 or YEPD plus serum at 37 deg C PMID:9360967
- LAG1 (sphingosine N-acyltransferase): null, homozygous diploid, classical genetics PMID:22211636
- MDS3 (Mds3p): null, homozygous diploid, classical genetics, M199 pH 8 and Spider media PMID:16087754
- MNS1 (mannosyl-oligosaccharide 1,2-alpha-mannosidase): null, homozygous diploid, classical genetics, 20% serum, solid media PMID:19154328
- MYO2 (myosin 2): null, homozygous diploid, classical genetics, liquid YPDU at 37 deg C PMID:12583918
- MYO5 (myosin 5): null, homozygous diploid, classical genetics, various liquid and solid media, some pseudohyphal growth is observed PMID:12455956
- NOT4 (CCR4-NOT core ubiquitin-protein ligase subunit): null, homozygous diploid, classical genetics, serum-containing, Spider, or M199 solid media PMID:14702416
- NOT5 (CCR4-NOT core subunit): null, homozygous diploid, classical genetics, solid M199 or Spider media PMID:14500538; null, homozygous diploid, classical genetics, solid YEPD plus serum, M199, Spider, or Lee's media PMID:12787355; null, homozygous diploid, classical genetics, liquid RPMI 1640 or YPD plus serum PMID:12787355
- NRG1 (Nrg1p): overexpression, heterozygous diploid, classical genetics, various media PMID:14555488; misexpression, heterozygous diploid, classical genetics, liquid hyphal-inducing media PMID:16087738
- NUP85 (Nup85p): null, homozygous diploid, classical genetics, M199 medium, pH 8, at 37 deg C for 12 h -alkaline medium, completely defective in alkaline-induced hyphal morphogenesis PMID:16087754; null, homozygous diploid, classical genetics, M199 pH 8 and Spider media PMID:16087754
- OLE1 (stearoyl-CoA 9-desaturase): repressible, heterozygous diploid, classical genetics, solid Spider or Lee's media PMID:15184585
- PDE2 (3',5'-cyclic-nucleotide phosphodiesterase): null, homozygous diploid, classical genetics, serum- or GlcNAc-containing, Lee's pH 6.5, or Spider liquid  PMID:14523128
- PHR1 (Phr1p): null, homozygous diploid, classical genetics, in mouse kidney PMID:7591097
- PMT1 (dolichyl-phosphate-mannose-protein mannosyltransferase): null, homozygous diploid, classical genetics, solid Spider medium PMID:9694829; null, homozygous diploid, classical genetics, Lee's or Spider media PMID:15659169
- PMT2 (dolichyl-phosphate-mannose-protein mannosyltransferase): null, heterozygous diploid, classical genetics, Lee's or Spider media PMID:15659169
- PMT4 (dolichyl-phosphate-mannose-protein mannosyltransferase): null, homozygous diploid, classical genetics, Lee's or Spider media PMID:15659169
- PMT6 (dolichyl-phosphate-mannose-protein mannosyltransferase): null, homozygous diploid, classical genetics, Lee's or Spider media PMID:15659169
- PTC8 (Ptc8p): null, homozygous diploid, classical genetics, Lee's, 10% serum, and Spider media PMID:19049858
- RAS1 (Ras family GTPase): reduction of function, aneuploid, classical genetics PMID:21908593; dominant negative, heterozygous diploid, classical genetics, solid media PMID:10515923; null, homozygous diploid, classical genetics, within murine macrophages PMID:11722734; 1 more
- RIM101 (alkaline-responsive transcriptional regulator): null, homozygous diploid, classical genetics, alkaline pH PMID:10629054
- RIM20 (Rim20p): null, homozygous diploid, classical genetics, alkaline pH PMID:10629054
- RIM8 (Rim8p): null, homozygous diploid, classical genetics, alkaline pH PMID:10629054; null, homozygous diploid, classical genetics, M199 or serum-containing media PMID:11810234
- RVS161 (amphiphysin-like protein): null, homozygous diploid, classical genetics, serum-containing medium at 37 deg C PMID:19596778
- SCH9 (serine/threonine protein kinase): null, homozygous diploid, systematic mutation set, embedded in solid medium PMID:14663094
- SEC3 (GTP-Rho binding exocyst subunit): null, homozygous diploid, classical genetics, unable to continue hyphal growth after germ tube formation PMID:17504812
- SIT4 (type 2A-related serine/threonine-protein phosphatase): null, homozygous diploid, classical genetics, Lee's, Spider, SLAD, and serum-containing media PMID:14731272
- SKN7 (kinase-regulated stress-responsive transcription factor): null, homozygous diploid, classical genetics, 10% serum, M-199 pH 7.5, and Spider media PMID:15039366
- SLA2 (Sla2p): null, homozygous diploid, classical genetics, milk-Tween agar or RPMI medium containing 20% fetal calf ser PMID:11158313
- SNF7 (ESCRT-III subunit protein): null, homozygous diploid, classical genetics, solid medium, alkaline pH PMID:15371534; null, homozygous diploid, classical genetics, M199 pH 8 plates, 37 degrees C, 6 days, no peripheral hyphae produced PMID:20581294
- SRV2 (adenylate cyclase-binding protein): null, homozygous diploid, classical genetics, liquid GMM plus serum, Lee's medium pH 8.0, or RPMI1640 medi, several domain deletion mutants with hyphal growth defects also analyzed PMID:19943905
- SSQ1: repressible, heterozygous diploid, classical genetics PMID:28163187
- SSU81 (osmosensor): null, homozygous diploid, classical genetics, hyphal growth-inducing conditions PMID:16287872
- SUV3 (ATP-dependent RNA helicase): null, homozygous diploid, systematic mutation set, embedded in solid medium PMID:14663094; null, homozygous diploid, classical genetics, M199 medium, pH 8, at 37 deg C for 12 h -alkaline medium, completely defective in alkaline-induced hyphal morphogenesis PMID:16087754
- TEC1 (transcription factor TEC1): null, homozygous diploid, classical genetics, liquid serum-containing medium, Lee's medium at neutral pH,  PMID:11069668
- TPK1 (cAMP-dependent protein kinase catalytic subunit TPK1): null, homozygous diploid, classical genetics, liquid serum-containing or Spider media PMID:11886556
- TPS1 (alpha,alpha-trehalose-phosphate synthase (UDP-forming) TPS1): null, homozygous diploid, classical genetics, liquid galactose or glycerol media at 42 deg C PMID:9683476; null, homozygous diploid, classical genetics, liquid glucose plus serum media at 37 deg C PMID:9683476
- VMA7 (H(+)-transporting V1 sector ATPase subunit F): null, homozygous diploid, classical genetics, liquid serum-containing or Spider media PMID:15870472
- VPS11 (tethering complex subunit): null, homozygous diploid, classical genetics, liquid serum-containing media PMID:12796286
- VPS16 (tethering complex subunit): repressible, heterozygous diploid, classical genetics, liquid serum-containing medium PMID:19040629
- VPS20 (ESCRT-III subunit protein): null, homozygous diploid, classical genetics, M199 pH 8 plates, 37 degrees C, 6 days, no peripheral hyphae produced PMID:20581294
- VPS22 (ESCRT-II subunit protein): null, homozygous diploid, classical genetics, M199 pH 8 plates, 37 degrees C, 6 days, no peripheral hyphae produced PMID:20581294
- VPS23 (ubiquitin-binding ESCRT-I subunit protein): null, homozygous diploid, classical genetics, solid medium, alkaline pH PMID:15371534
- VPS28 (ESCRT-I subunit protein): null, homozygous diploid, classical genetics, solid medium, alkaline pH PMID:15371534; null, homozygous diploid, classical genetics, M199 pH 8 plates, 37 degrees C, 6 days, no peripheral hyphae produced PMID:20581294
- VPS34 (phosphatidylinositol 3-kinase): null, homozygous diploid, classical genetics, solid Spider plus mannitol at 37 deg C, or solid YPD plus se PMID:11065354
- VPS36 (ESCRT-II subunit protein): null, homozygous diploid, classical genetics, M199 pH 8 plates, 37 degrees C, 6 days, no peripheral hyphae produced PMID:20581294; null, homozygous diploid, classical genetics, solid medium, alkaline pH PMID:15371534
- VPS52 (Vps52p): null, homozygous diploid, classical genetics, liquid YPD plus 10% serum at 37 deg C, pseudohyphal growth occurs under hyphal-inducing conditions PMID:20141603; null, homozygous diploid, systematic mutation set, YPD plus 10% serum at 37 deg C PMID:20141603
- WAL1 (actin-binding protein): null, homozygous diploid, classical genetics, solid Spider or serum-containing media PMID:15075276
- YKT6 (palmitoyltransferase): repressible, heterozygous diploid, classical genetics, liquid serum-containing medium PMID:19040629
